# hypochlorhydria

Organism: Mus musculus
Source: Mouse Genome Informatics, Mammalian Phenotype annotations of single-gene genotypes

reduced hydrochloric acid content of the gastric secretions

Genes whose perturbation gives this phenotype (5):
- Kcne2 (potassium voltage-gated channel, Isk-related subfamily, gene 2): Kcne2<tm1Gwab>/Kcne2<+> PMID:16754665
- Kcnq1 (potassium voltage-gated channel, subfamily Q, member 1): Kcnq1<tm1Apf>/Kcnq1<tm1Apf> PMID:11120752
- Slc9a2 (solute carrier family 9 (sodium/hydrogen exchanger), member 2): Slc9a2<tm1Ges>/Slc9a2<tm1Ges> PMID:9502765
- Slc9a4 (solute carrier family 9 (sodium/hydrogen exchanger), member 4): Slc9a4<tm1Ges>/Slc9a4<tm1Ges> PMID:15684419
- Trim50 (tripartite motif-containing 50): Trim50<tm1Hta>/Trim50<tm1Hta> PMID:22872646

Further genes annotated to more specific terms (3):
- Atp4a (ATPase, H+/K+ exchanging, gastric, alpha polypeptide)
- Slc4a2 (solute carrier family 4 (anion exchanger), member 2)
- Ezr (ezrin)

Identifier: MP:0008001
Parent terms: is a abnormal digestive secretion
Child terms with annotated genes: achlorhydria (4)
